proteasomal protein catabolic process
Homo sapiens, Harmonizome dataset GO Biological Process Annotations 2015

The chemical reactions and pathways resulting in the breakdown of a protein or peptide by hydrolysis of its peptide bonds that is mediated by the proteasome. (Gene Ontology, GO_0010498)

Link: http://amigo.geneontology.org/amigo/term/GO:0010498
Set type: biological process

Genes (281):
AGAP3, AMFR, ANAPC1, ANAPC10, ANAPC11, ANAPC2, ANAPC4, ANAPC5, ANAPC7, APC, ARRB1, ARRB2, ATXN3, ATXN3L, AURKA, AURKB, BFAR, BIRC2, BMAL1, BTRC, BUB1B, BUB3, CCNB1, CCNF, CDC16,
CDC20, CDC23, CDC26, CDC27, CDC34, CDK1, CDK2, CIT, CLOCK, CRBN, CUL1, CUL3, CUL4A, DDB1, DDIT3, DERL1, DERL2, DERL3, DNAJB9, DNAJC10, ECPAS, ECRG4, EDEM1, EDEM3, ENC1,
ERCC8, ERLIN1, ERLIN2, FAF1, FBXL15, FBXL19, FBXL2, FBXL3, FBXL5, FBXL7, FBXO2, FBXO31, FBXO4, FBXO45, FBXO5, FBXO6, FBXO9, FBXW11, FBXW5, FBXW7, FBXW9, FOXRED2, FZR1, GSK3A, HECTD3,
HSP90B1, HSPA5, JKAMP, KAT5, KCTD10, KCTD13, KEAP1, KIF14, KLHL20, KLHL42, MAD2L1, MAN1B1, MTA1, NEDD4L, NEK2, NFE2L2, NHLRC1, NPLOC4, NR1D1, NSFL1C, OS9, PCBP2, PCNP, PLK1, PMAIP1,
PML, PPP2CB, PPP2R5C, PRKN, PRPF19, PSMA1, PSMA2, PSMA3, PSMA4, PSMA5, PSMA6, PSMA7, PSMA8, PSMB1, PSMB10, PSMB11, PSMB2, PSMB3, PSMB4, PSMB5, PSMB6, PSMB7, PSMB8, PSMB9, PSMC1,
PSMC2, PSMC3, PSMC4, PSMC5, PSMC6, PSMD1, PSMD10, PSMD11, PSMD12, PSMD13, PSMD14, PSMD2, PSMD3, PSMD4, PSMD5, PSMD6, PSMD7, PSMD8, PSMD9, PSME1, PSME2, PSME3, PSME4, PSMF1, PTTG1,
RAD23A, RAD23B, RBCK1, RBX1, RFFL, RHBDD1, RNF103, RNF121, RNF126, RNF175, RNF187, RNF216, RNF34, RNF4, RNF41, RNF5, RPS27A, SDF2L1, SEC61B, SEL1L, SELENOS, SIAH1, SIRT1, SIRT2, SKP1,
SKP2, SMURF1, SOCS6, SPOP, SPOPL, STT3B, STUB1, SYVN1, TBL1X, TBL1XR1, TMEM67, TNFAIP1, TOPORS, TOR1A, TRIM13, TRIM38, TRIM63, TRIM9, UBA52, UBB, UBC, UBE2A, UBE2B, UBE2C, UBE2D1,
UBE2D3, UBE2E1, UBE2G2, UBE2I, UBE2J1, UBE2J2, UBE2K, UBE2R2, UBE2S, UBE2U, UBE2W, UBE4B, UBXN1, UBXN11, UBXN2A, UBXN2B, UBXN8, UCHL1, UFD1, USP1, USP10, USP11, USP13, USP14, USP15,
USP16, USP17L10, USP17L11, USP17L12, USP17L13, USP17L17, USP17L18, USP17L19, USP17L2, USP17L20, USP17L21, USP17L22, USP17L5, USP18, USP19, USP2, USP20, USP21, USP22, USP24, USP25, USP26, USP28, USP29, USP3,
USP30, USP31, USP32, USP33, USP34, USP35, USP36, USP37, USP38, USP4, USP40, USP42, USP43, USP44, USP45, USP47, USP48, USP49, USP51, USP6, USP7, USP8, USP9X, USP9Y, VCP,
WFS1, WWP1, WWP2, WWTR1, YOD1, ZNRF1
